Organism: Drosophila melanogaster
Source: FlyBase phenotype annotations (phenotypic class, or the anatomical structure affected)

Genes whose perturbation gives this phenotype (1):
- mxc (multi sex combs): mxc<1> (increased number, larval stage) PMID:37615261

Phenotype: pseudopodium
